Gene-disease associations from all sources, text mining included, DisGeNET
Organism: Homo sapiens
Each line gives the genes, then the name.

YWHAE -> Distal 17p13.3 microdeletion syndrome
KRAS -> Distal Bile Duct Carcinoma
MYH7, TTN, MDP1 -> Distal Myopathy 1
OAT -> Distal Trisomy 10q Syndrome
LMNA -> Distal acroosteolysis
ECEL1, FBN2, TNNI2 -> Distal arthrogryposis type 5D
DMP1, ENPP1, GDF5 -> Distal femoral bowing
DCTN1, SLC5A7 -> Distal hereditary motor neuropathy type 7
DIS3L2 -> Distal ileal atresia
CFTR, CYP1A2, TP53, PLF -> Distal ileal obstruction syndrome
CFTR -> Distal intestinal obstruction syndrome
COL6A1, COL6A2, COL6A3 -> Distal joint laxity
ERC1 -> Distal monosomy 12p
ZIC2, ZIC5 -> Distal monosomy 13q syndrome
ZBTB18 -> Distal monosomy 1q
ABHD12 -> Distal muscle atrophy due to neurologic disease
ATP6V1B1 -> Distal renal tubular acidosis co-occurrent with sensorineural deafness
FLNB -> Distal tapering femur
MMP2 -> Distal tapering of metatarsals
COL10A1, PTCH1 -> Distal tibial bowing
NFIX, SCARF2 -> Distal ulnar hypoplasia
GLI3 -> Distal urethral duplication
NFIX -> Distal widening of metacarpals
SMARCB1 -> Distal-Type Epithelioid Sarcoma
TFAP2B -> Distal/middle symphalangism of 5th finger
ROGDI -> Distally placed thumb
BDNF -> Distended bowel
TTPA, NIPBL, SRRM4 -> Distorted hearing
PYY -> Distress gastrointestinal
AGT, AGTR2, AVP, PGR-AS1 -> Distributive shock
IRF6, MECP2, MSX1, NECTIN1, TP63 -> Disturbance of facial expression
CCR7, IL10, S1PR4 -> Diversion colitis
CALCA, COL1A1, COL3A1, ELN, SERPINA1 -> Diverticular disease of colon
PIGQ -> Diverticulosis of the duodenum
FBLN5, EFEMP2 -> Diverticulum of renal calyx
HYAL2 -> Divided left atrium
FSHR -> Dizygotic twins (disorder)
DMD, BEST1, TAZ -> Dmd-Associated Dilated Cardiomyopathy
KIAA0586 -> Dolichocephalic
G6PC, SLC37A4 -> Doll-like facies
